Organism: Homo sapiens
Source: miEAA, miRBase Seed family mature

microRNAs (1):
- hsa-miR-6786-5p

microRNA set: CGGUGGG
